Organism: Danio rerio
Source: Gene Ontology annotations
Aspect: molecular function
Evidence codes: IEA electronic annotation

Genes annotated directly (1):
- scly: enables, IEA

GO term: selenocysteine lyase activity
Catalysis of the reaction: L-selenocysteine + reduced acceptor = hydrogen selenide + L-alanine + acceptor.
Identifier: GO:0009000
Parent terms: is a carbon-sulfur lyase activity
